BL4914 (TRIM16)
Homo sapiens, Harmonizome dataset NURSA Protein Complexes

Set type: protein complex
Association: protein-protein complex associations by identification of protein in complex recovered using IP-MS
Measurement: protein complex by immuno-precipitation followed by mass spectrometry

Genes (346):
ACTA1 ACTB ACTC1 ACTG1 ACTG2 ACTL6A AHNAK AHNAK2 ALDOA AMBRA1 ANLN ANXA2 API5 ARHGEF2 ARID2 ARID4B ATR ATXN10 B3GLCT BARD1 BLK BLM BRD7 C4B CAPG
CBX8 CCAR1 CCAR2 CCT2 CCT4 CCT6A CCT7 CCT8 CD2BP2 CDC7 CDCA5 CFL1 CHD5 CHD8 CHERP CHTF18 CKAP5 CLASP1 CLASP2 CNN2 CNOT1 CNOT10 CNOT12 CNOT7 CNOT9
COASY COPB1 COPZ1 CSE1L CTSC CUL4A DARS1 DBT DCD DDB1 DDIT4 DDX17 DDX19A DDX23 DDX39A DDX3Y DDX46 DDX5 DDX52 DDX56 DHX15 DIDO1 DLAT DLST DNAJA1
DNM2 DSP DYNC1H1 DYNLL2 EEF1A1 EEF1A2 EFTUD2 EIF4A1 EIF4A2 EIF4A3 EIF4G1 EIF4G3 ELAVL1 ELF1 ELF2 ELOC ENO1 EP400 EWSR1 FANCI FASN FEN1 FHL3 FIP1L1 FKRP
FNBP4 FREM2 FUBP1 FUS GAPDH GATAD2A GATAD2B GCN1 GTF2I GTF3C1 GTF3C3 GTF3C5 GTSE1 H2AC8 H2BC10 H4C1 H4C16 HAT1 HCFC1 HDAC1 HDLBP HELLS HLTF HMBOX1 HNRNPA1
HNRNPF HNRNPH2 HNRNPK HNRNPM HNRNPU HNRNPUL1 HSP90AA1 HSP90AB1 HSP90B1 HSPA1B HSPA1L HSPA2 HSPA5 HSPA6 HSPA8 HSPA9 HSPB1 HSPD1 HUWE1 IGFBP3 INO80 IPO5 IQGAP1 KAT14 KAT2A
KCNK5 KHDRBS1 KHSRP KIF11 KIF22 KIF23 KIFC1 KPNA2 KPNB1 LAS1L LDHA LMNA LRRC10 MAD1L1 MAD2L1 MAGED2 MAP2K2 MATR3 MBIP MDC1 MKI67 MOB1A MRE11 MSH2 MSH6
MTA2 NACA NACC1 NDRG1 NELFB NOLC1 NONO NR3C1 NUDC NUDT21 NUMA1 NUP107 NUP133 NUP153 NUP155 NUP205 NUP58 PAPSS2 PARP1 PAXIP1 PBRM1 PCBP1 PCBP2 PCMT1 PDCD10
PDS5A PDXDC1 PFKP PGK1 PHF8 PIAS2 PLIN3 POLD1 POLR2H PPIA PPP1CB PRC1 PRDX1 PRDX2 PRDX6 PRKDC PRPF31 PRPF4 PRPF6 PRPF8 PSMC6 PTBP1 PUF60 RACGAP1 RAD50
RAN RANBP2 RANGAP1 RAVER1 RBBP5 RBBP7 RBM10 RBM17 RBM25 RBM39 RCN1 RFC1 RFC2 RFC3 RFC4 RFC5 RFX5 RIF1 RNH1 RPA1 RPA2 RPLP0 RPLP2 RPRD2 RPS14
RPS27A RPS3 RPS6KA4 RRM2 RRN3 RUVBL1 RUVBL2 RXRA RXRB SAR1A SCAF4 SCYL2 SEPTIN10 SEPTIN2 SEPTIN7 SEPTIN8 SEPTIN9 SET SFPQ SGF29 SKP1 SMARCA4 SMARCA5 SMARCAD1 SMARCC1
SMARCC2 SMARCD1 SMARCE1 SMC1A SMC3 SMU1 SNRNP200 SNRPA SNRPE SNRPN SP1 SPAG5 SRP14 SRRM2 STK25 SUPT5H TADA2A TADA3 TAF10 TAF6 TAGLN3 TARDBP TCOF1 TFIP11 TGIF1
TKT TOP2A TOP2B TOX4 TPI1 TPR TRAFD1 TRIM16 TRIM16L TRIM28 TRIM66 TRIP13 TRRAP TTF2 TTK TUBA1B TUBA1C TUBA3E TUBA4A TUBB TUBB2A TUBB4B TUBB6 TUBB7P U2AF1
UBA1 UBA5 UBE2NL UBR4 WAPL WDHD1 WDR5 WIZ WRNIP1 XPO1 XRCC5 YEATS2 YWHAB YWHAE YWHAG YWHAQ YWHAZ YY1 ZBTB21 ZC3HC1 ZZZ3
